# labyrinthine layer morphogenesis

Organism: Mus musculus
Source: miEAA, miRPathDB GO Biological process mature

microRNAs (6):
mmu-miR-148a-3p, mmu-miR-1960, mmu-miR-125b-2-3p, mmu-miR-148b-3p, mmu-miR-201-5p, mmu-miR-152-3p
